Relations of Homo sapiens GGNBP2 in curated interaction databases, through Pathway Commons

GGNBP2 interacts with ATF2 (BIND) [PMID 15546613]; BCL6 (BIND) [PMID 15531890, 15577913]; BTRC (BioGRID) [PMID 25900982, 26091241]; CNOT11 (IntAct/BioGRID) [PMID 28514442, 33961781]; CTNNB1 (BIND) [PMID 15304487]; CUL3 (BioGRID) [PMID 35563538]; DOT1L (BioGRID) [PMID 35850772]; DTX3 (BioGRID) [PMID 33961781]; E2F1 (BIND) [PMID 10766737, 11799066, 11799067]; E2F2 (BIND) [PMID 10766737]; E2F3 (BIND) [PMID 10766737]; E2F4 (BIND) [PMID 10766737, 11799066, 11799067, 15525513, 15782160]; ESR1 (BIND/IntAct/BioGRID) [PMID 15304487, 31527615]; ETS2 (BIND) [PMID 12637547]; FBXO45 (BioGRID) [PMID 36127399]; FBXW11 (BioGRID) [PMID 25515538, 25900982]; GGN (HPRD) [PMID 15642376]; JUN (BIND) [PMID 15546613]; MBD2 (BIND) [PMID 14633992]; NCOA3 (BIND) [PMID 15788656]; NCOR1 (BIND) [PMID 15531890, 15788656]; NCOR2 (BIND) [PMID 15531890]; NR3C1 (BioGRID) [PMID 31182584]; OBSL1 (BioGRID) [PMID 31343991]; PAK4 (IntAct/BioGRID) [PMID 26186194, 28514442].
GGNBP2 interacts with RBL2 (BIND) [PMID 10766737, 15525513, 15861133]; SRC (BIND) [PMID 15788656]; TAF1 (BIND) [PMID 15988478]; ZNF331 (IntAct/BioGRID) [PMID 28514442, 33961781].